Disease: Cryptogenic Cirrhosis
Species: Rattus norvegicus
Database: Rat Genome Database disease ontology annotations
Identifier: DOID:9005167
Parent terms: is a liver cirrhosis
Evidence codes: ISO sequence orthology

Genes annotated directly (1):
- Ctla4 (cytotoxic T-lymphocyte-associated protein 4): susceptibility, ISO PMID:18049163
